# Drug-Related Side Effects and Adverse Reactions

Organism: Mus musculus
Source: Rat Genome Database disease ontology annotations
Further genes annotated only to more specific terms: 588
Evidence codes: EXP inferred from experiment; ISO sequence orthology

Disorders that result from the intended use of PHARMACEUTICAL PREPARATIONS. Included in this heading are a broad variety of chemically-induced adverse conditions due to toxicity, DRUG INTERACTIONS, and metabolic effects of pharmaceuticals.

Genes annotated directly (114):
- Cyp1a2 (cytochrome P450, family 1, subfamily a, polypeptide 2): ISO from CTD PMID:10445756
- Abcc4 (ATP-binding cassette, sub-family C member 4): ISO from CTD PMID:23222202
- Txn1 (thioredoxin 1): EXP from CTD PMID:11462148
- Hmgb1 (high mobility group box 1): ISO from CTD PMID:27474498
- Commd1 (COMM domain containing 1): ISO from CTD PMID:23583003
- Nt5c2 (5'-nucleotidase, cytosolic II): ISO from CTD PMID:31557154
- Apob (apolipoprotein B): ISO from CTD PMID:31186542
- Ttr (transthyretin): ISO from CTD PMID:28885000
- Slco1b2 (solute carrier organic anion transporter family, member 1b2): ISO from CTD PMID:21387541
- Cyp2c65 (cytochrome P450, family 2, subfamily c, polypeptide 65): ISO from CTD PMID:11740344
- Abcc2 (ATP-binding cassette, sub-family C member 2): ISO from CTD PMID:20216337
- Il6 (interleukin 6): ISO from CTD PMID:31557154
- Ccl4 (C-C motif chemokine ligand 4): ISO from CTD PMID:31557154
- Vegfa (vascular endothelial growth factor A): ISO from CTD PMID:31068094
- Tcn2 (transcobalamin 2): ISO from CTD PMID:15753437
- Fndc3b (fibronectin type III domain containing 3B): ISO from CTD PMID:31557154
- Camk2n1 (calcium/calmodulin-dependent protein kinase II inhibitor 1): ISO PMID:22020760
- Cp (ceruloplasmin): ISO from CTD PMID:28885000
- Dhfr (dihydrofolate reductase): ISO from CTD PMID:21064136
- Mug1 (murinoglobulin 1): EXP from CTD PMID:28885000
- Gata6 (GATA binding protein 6): ISO from CTD PMID:31190750
- Bche (butyrylcholinesterase): ISO from CTD PMID:3111302
- Tnf (tumor necrosis factor): ISO from CTD PMID:31557154
- Ces2h (carboxylesterase 2H): ISO from CTD PMID:19931604
- Cacna1h (calcium channel, voltage-dependent, T type, alpha 1H subunit): ISO from CTD PMID:30552955
- Adora1 (adenosine A1 receptor): ISO from CTD PMID:15641640
- Cxcl15 (C-X-C motif chemokine ligand 15): ISO from CTD PMID:31557154
- Abcc1 (ATP-binding cassette, sub-family C member 1): ISO from CTD PMID:18256692
- Mocos (molybdenum cofactor sulfurase): ISO from CTD PMID:29935280
- Hpx (hemopexin): ISO from CTD PMID:28885000
- Plk2 (polo like kinase 2): ISO from CTD PMID:12897130
- Igf1 (insulin-like growth factor 1): ISO from CTD PMID:20064577
- B2m (beta-2 microglobulin): ISO from CTD PMID:28885000
- Tlr2 (toll-like receptor 2): ISO from CTD PMID:18466103
- Ccl2 (C-C motif chemokine ligand 2): ISO from CTD PMID:31557154
- Kcnmb2 (potassium large conductance calcium-activated channel, subfamily M, beta member 2): treatment, ISO PMID:32371615
- Nat2 (N-acetyltransferase 2 (arylamine N-acetyltransferase)): ISO from CTD PMID:17377643 | susceptibility, ISO PMID:12786839
- Clu (clusterin): ISO from CTD PMID:24361871
- Abcc12 (ATP-binding cassette, sub-family C member 12): ISO from CTD PMID:18466103
- Trp53 (transformation related protein 53): EXP from CTD PMID:9369336
- H2-M2 (histocompatibility 2, M region locus 2): ISO from CTD PMID:29370880
- Trf (transferrin): ISO from CTD PMID:28885000
- Alb (albumin): ISO from CTD PMID:24361871
- Ache (acetylcholinesterase): ISO from CTD PMID:27083141
- Tyms (thymidylate synthase): ISO from CTD PMID:19648163; ISO PMID:28347776
- Abcg2 (ATP binding cassette subfamily G member 2 (Junior blood group)): ISO from CTD PMID:21064136
- Umps (uridine monophosphate synthetase): ISO PMID:28347776
- Slco2a1 (solute carrier organic anion transporter family, member 2a1): ISO from CTD PMID:15805072
- Havcr1 (hepatitis A virus cellular receptor 1): ISO from CTD PMID:15805072
- Ltbr (lymphotoxin B receptor): ISO from CTD PMID:31557154
- Il10 (interleukin 10): ISO from CTD PMID:31557154
- Ntm (neurotrimin): susceptibility, ISO PMID:34231218
- Slc34a2 (solute carrier family 34 (sodium phosphate), member 2): ISO from CTD PMID:15805072
- Thbd (thrombomodulin): ISO from CTD PMID:27474498
- Hmox1 (heme oxygenase 1): ISO from CTD PMID:18227147
- Gc (vitamin D binding protein): ISO from CTD PMID:28885000
- Nr3c1 (nuclear receptor subfamily 3, group C, member 1): ISO from CTD PMID:29802709
- Ppara (peroxisome proliferator activated receptor alpha): ISO from CTD PMID:19683050
- Mapk14 (mitogen-activated protein kinase 14): susceptibility, ISO PMID:26993769
- Dip2b (disco interacting protein 2 homolog B): ISO from CTD PMID:31557154
- Slc19a1 (solute carrier family 19 (folate transporter), member 1): ISO from CTD PMID:21064136
- Ptgs2 (prostaglandin-endoperoxide synthase 2): ISO from CTD PMID:10698006
- Arid5b (AT-rich interaction domain 5B): ISO from CTD PMID:24712521
- Mthfr (methylenetetrahydrofolate reductase): ISO from CTD PMID:15753437
- Lcn2 (lipocalin 2): ISO from CTD PMID:28885000
- Dpyd (dihydropyrimidine dehydrogenase): ISO PMID:28347776
- Abcb1a (ATP-binding cassette, sub-family B member 1A): EXP from CTD PMID:24502637; ISO from CTD PMID:18381794
- Afm (afamin): ISO from CTD PMID:28885000
- Il1rn (interleukin 1 receptor antagonist): ISO from CTD PMID:31557154
- Cda (cytidine deaminase): ISO PMID:28347776
- mt-Atp8 (ATP synthase 8, mitochondrial): ISO from ClinVar PMID:17101920
- Cyp2c29 (cytochrome P450, family 2, subfamily c, polypeptide 29): ISO from CTD PMID:27736846
- Cst3 (cystatin C): ISO from CTD PMID:28885000
- Ephx2 (epoxide hydrolase 2, cytoplasmic): ISO from CTD PMID:26165641
- Spp1 (secreted phosphoprotein 1): ISO from CTD PMID:15805072
- Sod1 (superoxide dismutase 1, soluble): ISO from CTD PMID:28885000
- Mtr (5-methyltetrahydrofolate-homocysteine methyltransferase): ISO from CTD PMID:15753437
- Ercc2 (excision repair cross-complementing rodent repair deficiency, complementation group 2): treatment, ISO PMID:15339847; ISO PMID:17197435
- Epha7 (Eph receptor A7): ISO from CTD PMID:30357299
- Nat1 (N-acetyl transferase 1): ISO from CTD PMID:11505221
- Vkorc1 (vitamin K epoxide reductase complex, subunit 1): ISO from CTD PMID:26445138
- Mtrr (5-methyltetrahydrofolate-homocysteine methyltransferase reductase): ISO from CTD PMID:21064136
- Homer1 (homer scaffolding protein 1): ISO from CTD PMID:24126708
- Slc22a7 (solute carrier family 22 (organic anion transporter), member 7): ISO PMID:28347776
- Ifng (interferon gamma): ISO from CTD PMID:31557154
- Adora2a (adenosine A2a receptor): ISO from CTD PMID:15641640
- Ercc1 (excision repair cross-complementing rodent repair deficiency, complementation group 1): treatment, ISO PMID:17197435; ISO PMID:25495407
- Peli1 (pellino 1): ISO from CTD PMID:31557154
- Top1 (topoisomerase (DNA) I): ISO from CTD PMID:19931604
- Htr2b (5-hydroxytryptamine (serotonin) receptor 2B): ISO from CTD PMID:16863450
- Ren1 (renin 1 structural): ISO from CTD PMID:8723173
- Igfbp1 (insulin-like growth factor binding protein 1): ISO from CTD PMID:15805072
- Il3 (interleukin 3): ISO from CTD PMID:8202718
- Cyp2d22 (cytochrome P450, family 2, subfamily d, polypeptide 22): ISO from CTD PMID:23609392
- Cyp2e1 (cytochrome P450, family 2, subfamily e, polypeptide 1): ISO from CTD PMID:18990727
- Ass1 (argininosuccinate synthetase 1): ISO PMID:20544730
- Plg (plasminogen): ISO from CTD PMID:28885000
- Ugt1a1 (UDP glucuronosyltransferase 1 family, polypeptide A1): ISO from CTD PMID:19931604
- Hp (haptoglobin): ISO from CTD PMID:28885000
- Csf3 (colony stimulating factor 3 (granulocyte)): ISO from CTD PMID:27737899
- C3 (complement component 3): ISO from CTD PMID:28885000
- Shmt1 (serine hydroxymethyltransferase 1 (soluble)): ISO from CTD PMID:21064136
- Fga (fibrinogen alpha chain): ISO from CTD PMID:15805072
- Ahsg (alpha-2-HS-glycoprotein): ISO from CTD PMID:28885000
- Hspb6 (heat shock protein family B (small) member 6): ISO from CTD PMID:18948619
- Ambp (alpha 1 microglobulin/bikunin precursor): ISO from CTD PMID:28885000
- Orm1 (orosomucoid 1): ISO from CTD PMID:28885000
- Nfe2l2 (nuclear factor, erythroid derived 2, like 2): ISO from CTD PMID:20605904
- Atic (5-aminoimidazole-4-carboxamide ribonucleotide formyltransferase/IMP cyclohydrolase): ISO from CTD PMID:16947783
- Ces1c (carboxylesterase 1C): EXP from CTD PMID:28885000
- Kitl (kit ligand): ISO from CTD PMID:1720698
- Gata4 (GATA binding protein 4): ISO from CTD PMID:31190750
- Csf2 (colony stimulating factor 2 (granulocyte-macrophage)): ISO from CTD PMID:7960606
- Tlr1 (toll-like receptor 1): ISO from CTD PMID:18466103

Identifier: DOID:9006810
Synonyms: adverse drug event; adverse drug events; Adverse Drug Reaction; adverse drug reactions; Drug Side Effect; drug side effects
Parent terms: is a Chemically-Induced Disorders
Child terms with annotated genes: drug allergy (127); Efavirenz central nervous system toxicity (1); Chemotherapy-Related Cognitive Impairment (4); Cardiotoxicity (37); Serotonin Syndrome (1); Chloramphenicol Toxicity (1); nephrotoxicity (22); Chemical and Drug Induced Liver Injury (476); neurotoxicity (4); Metabolic Side Effects of Drugs and Substances (6); Drug-Induced Dyskinesia (33); gastrointestinal toxicity (2); Drug-Induced Enteropathy (4)
